laminin-111 trimer
Macaca mulatta, Gene Ontology annotations

A laminin complex composed of alpha1, beta1 and gamma1 polypeptide chains.

Identifier: GO:0005606
Synonyms: laminin-1 complex; laminin-111 complex
Parent terms: is a laminin trimer
Aspect: cellular component
Evidence codes: IEA electronic annotation

Genes annotated directly (1):
- LAMB1 (laminin subunit beta 1): part of, IEA
